# Pentose and glucuronate interconversions

Organism: Drosophila melanogaster
Source: FlyEnrichr library KEGG 2019
Set type: genes taking part in a curated pathway

Genes (45):
Akr1B, ARY, betaGlu, CG10638, CG10863, CG12766, CG13280, CG15117, CG2767, CG3534, CG3597, CG3609, CG6083, CG7322, CG9436, Had1, Had2, Rpe, sgl, Sodh1, Sodh2, UGP, Ugt301D1, Ugt302K1, Ugt303A1,
Ugt307A1, Ugt316A1, Ugt317A1, Ugt35A1, Ugt35B1, Ugt35D1, Ugt36A1, Ugt36D1, Ugt36E1, Ugt36F1, Ugt37A1, Ugt37A2, Ugt37A3, Ugt37B1, Ugt37C1, Ugt37C2, Ugt37D1, Ugt49B1, Ugt49B2, Ugt49C1
